Clark-Baraitser syndrome
Homo sapiens, Alliance of Genome Resources disease annotations

An autosomal dominant intellectual developmental disorder that has material basis in heterozygous mutation in the TRIP12 gene on chromosome 2q36.

Identifier: DOID:0080234
Synonyms: autosomal dominant intellectual disability 49; autosomal dominant mental retardation 49; Baraitser Syndrome; CLABARS; MRD49
Parent terms: is a autosomal dominant intellectual developmental disorder; is a hydrocephalus; is a syndrome; is a Facies; is a Growth Disorders; is a obesity
Evidence codes: IAGP association of genotype and phenotype

Associated genes (1):
- TRIP12 (thyroid hormone receptor interactor 12): implicated, IAGP
